GO term: regulation of vasoconstriction
Species: Danio rerio
Database: Gene Ontology annotations
Description: Any process that modulates the frequency, rate or extent of reductions in the diameter of blood vessels.
Identifier: GO:0019229
Parent terms: is a blood vessel diameter maintenance; is a regulation of blood circulation
Regulates: regulates vasoconstriction
Child terms with annotated genes: regulation of vascular associated smooth muscle contraction (1); positive regulation of vasoconstriction (6)
Aspect: biological process
Evidence codes: IEA electronic annotation

Genes annotated directly: involved in, IEA (8):
- adra2db (adrenergic, alpha-2D-, receptor b)
- adra2c (adrenoceptor alpha 2C)
- agtr1b (angiotensin II receptor, type 1b)
- agtr1a (angiotensin II receptor, type 1a)
- edn2 (endothelin 2)
- htr1aa (5-hydroxytryptamine receptor 1A a)
- si:ch211-202p1.5 (si:ch211-202p1.5)
- edn3b (endothelin 3b)

Further genes annotated to more specific terms (7):
calhm5.1 adra1d avpr2ab oxtra avpr2b.1 oxtrb avpr2aa
